autosomal dominant intellectual developmental disorder 74
Danio rerio, Alliance of Genome Resources disease annotations

An autosomal dominant intellectual developmental disorder characterized by global developmental delay, including delay of gross and fine motor skills and speech delay, and variable subtle dysmorphic facial features that has material basis in heterozygous mutation in the HNRNPC gene on chromosome 14q11.

Identifier: DOID:0061047
Synonyms: MRD74
Parent terms: is a autosomal dominant intellectual developmental disorder
Evidence codes: IEA electronic annotation

Associated genes (2):
- hnrnpca (heterogeneous nuclear ribonucleoprotein C a): implicated via orthology, IEA based on HNRNPC (Hsa)
- hnrnpcb (heterogeneous nuclear ribonucleoprotein C b): implicated via orthology, IEA based on HNRNPC (Hsa)
